Gene set: hsa-miR-548ak
Species: Homo sapiens
Database: Harmonizome dataset TargetScan Predicted Nonconserved microRNA Targets
Link: http://www.targetscan.org/cgi-bin/targetscan/vert_70/targetscan.cgi?mirg=hsa-miR-548ak
Set type: microRNA
Association: target gene-microRNA associations predicted using nonconserved miRNA seed sequences
Measurement: association by computational motif search

Genes (722):
ADAM30, ZNG1A, SPDYE3, NDUFA7, ZNF680, SF3A1, CCDC47, AGTR1, AP4E1, CPSF2, ZNF506, F5, STEAP4, NOS2, PARP4, TRAM1L1, ZNG1B, ZNG1C, REG3G, CD5L, PARD3, GSTCD, C5orf24, PIWIL3, C3orf80,
XAGE2, RBBP8, SMAD5, GULP1, ADH5, ADAMTSL5, EDIL3, ZNF792, ZNG1F, MAVS, MFN1, CHST7, CD163, CLDN16, ALG11, MPHOSPH8, MGARP, ZNG1E, NUP54, RALA, ACADL, UEVLD, NR2C1, CABCOCO1, CFAP44,
BTLA, CDCA3, PRLR, JAK2, CDK6, STIM2, ZNF124, B3GALT5, SLU7, AFDN, C1QTNF9, SLC30A7, BRIX1, EFHC2, MARCHF6, MDFIC, CLDN12, SNX16, SPDYE1, FBXO33, BBS10, CYBRD1, COQ6, FCRL2, OPN1SW,
MSANTD4, MEIOC, KL, INSIG2, HNRNPA3, RNF149, ZDHHC2, NUP50, KIAA1586, GABPB1, RO60, RAD54B, ATM, FAM221A, PCDHB9, CCNY, SMC6, HPGD, SEC22C, TRUB1, PRKG1, ZNF326, AK3, AQP3, UTP3,
DRAM2, ING1, FYB2, C5orf22, TMEM65, CYP3A7, KREMEN1, MIPOL1, MMUT, FGF12, NVL, CMPK2, ADIPOQ, HERPUD1, LIG3, MZT1, CREB1, SPDYE6, RAPGEF4, CPD, LSM14A, ZNF649, AKIRIN1, RFC3, CCDC179,
METTL6, GUCY1A1, DEFA6, KIF20B, RAB27B, CACNB4, PHYHIPL, CDCA4, PIWIL1, IKBIP, ASB3, THAP1, SYT11, LRRC7, FGG, PCDH9, PTGR2, PRKACB, GRIK2, PRPF39, DNAJB4, TTPA, KNSTRN, ANKRD26, ORC5,
DDX46, ZRANB2, PHOSPHO2-KLHL23, CAMK4, AKAP11, RBM24, LURAP1L, PAPLN, RIOX2, MED29, LYPD3, CENPQ, GPSM2, INSIG1, DIPK1A, ZNF322P1, GOLGA7, DONSON, SORCS1, KLHL23, CCSER1, KRT222, MARCKS, ADAMTSL3, EVI2A,
SACS, IQCJ, TNFSF10, PHF8, SCML1, ECPAS, MYOZ2, TMEM64, STOML3, HOXD13, GTF3C3, PLEKHA1, TNFRSF21, DIRC1, ETNK1, CLDN8, ABI3BP, BTBD18, CLVS1, CD9, RGPD5, XCL2, SOX7, DPY19L4, KRT28,
LVRN, FMO5, ZNF184, PAQR9, ADSS2, C10orf90, ZNF468, C3orf38, LRRC34, PCNP, DNAH8, ZNF239, SHISAL2B, STEAP2, TNIP2, PDLIM5, DHRS7, DUT, SPINK5, SCARF1, ZMYND11, PAK1IP1, CHSY3, C21orf91, NRK,
ZRANB3, FAM50B, SESTD1, SANBR, CHST9, ACAT2, PDAP1, MROH9, MIER1, TM6SF1, PABPC5, PRKAG2, B3GALNT1, CAMLG, CDO1, ZNF273, XPNPEP1, AIDA, NHLRC3, RAB39A, CDC14A, XCL1, FAM20A, BMERB1, SBF2,
SERPINB2, CKAP4, DNAJC10, CCDC137, HLA-G, IGF2BP3, OTUD5, ARRDC4, KDM7A, GFPT1, ZNF624, HIPK1, PARD6G, PPIL6, BOD1L1, TOMM20L, SCN7A, RGPD8, RAB3GAP2, ZNF23, KRT24, ADAMDEC1, BRWD1, TVP23C, RGPD6,
STAP1, CWC22, GOLGA5, DCK, HNF4G, SLC22A10, SMARCE1, UGT2B7, VSIG1, CYP20A1, LACTB, UNC45B, ABCA8, ABCB11, TDP2, PAFAH1B2, SPACA1, C6orf118, MTCP1, CNTN5, MTA1, ZNF80, COMMD2, AP1AR, MTHFD1,
PCMT1, NENF, ACSL4, EXPH5, SRP9, N4BP2, USP48, PROK2, FAM135A, SDC2, PARP12, TPMT, ERLIN2, C9orf72, RFPL2, NUGGC, TRAM1, GORASP2, SAV1, MACIR, SGTB, GJB7, YPEL2, ZNF28, GREB1,
CKS2, PRIMPOL, SUPT3H, ZNF736, ATRX, HLTF, PHC3, GPR160, LIPA, TWSG1, FDFT1, MAIP1, PECR, EPB41L5, ADAM18, EFCAB13, CEP83, TMEM242, MBIP, WNK3, DCTN6, RNASEH2B, MAPKAPK5, COL11A1, ERBB2,
TRIM15, MS4A12, SASS6, CD109, TFDP3, PLEKHH2, ISM1, ITGAM, NMNAT1, TMX1, TIAM2, IRF2BP2, MARCHF7, ENPP4, THAP6, TBC1D32, PCDHB10, BTBD7, SCAMP1, DPY19L2, NCOR1, TRPC5, CCNB1, LRRC37B, MSH2,
AKAP8, ZC3H11A, L3HYPDH, PTPRG, FMNL2, RIMOC1, SLC6A4, ZNF501, MEX3D, PPP3R2, MIS18BP1, ERCC6L2, TRIM36, CSTF2T, HHEX, ZFP91, VLDLR, CHIC2, SKIL, PCDH10, PARPBP, C4orf33, ALG10, DPYS, SOX30,
TP53INP1, HNRNPM, RNF128, FGFR1OP2, FAM111A, TAT, NEDD1, CFDP1, FAM161A, NRG4, UBQLN2, DCAF8L1, SVIP, CFAP210, DISC1, STEEP1, FAM120C, NKAIN3, PYHIN1, G3BP1, ZKSCAN7, PRKRA, NUFIP1, ANKRD20A4P, DIAPH3,
FBXL3, PSMC2, SHISA3, ME2, CLDND1, HEMGN, KRT15, MTFR1, HSF2BP, APLF, FAM174A, PPEF2, PEX3, SELENOP, ANKRD20A2P, ZNRF2, CYP7B1, CCL26, MTMR8, PDCD5, RNF146, MTMR6, TPRG1, LNX1, BPTF,
MCIDAS, TMEM69, OXNAD1, SH3D19, ANKRD20A1, ECHDC1, DUS4L, LINC02909, RNF138, CDV3, PGAM1, LRRC75A, TSNAX, PRDM5, PYROXD1, GRM5, STAT1, PHLDA1, EPS8, WDR82, IL22RA2, TMEM92, SCCPDH, SLC39A11, CXCL11,
CSGALNACT2, SYNM, IRF8, ALDH3A2, MYLK4, RFX7, VPS41, CIP2A, NALCN, GSDMA, ABCA12, ZBED11, SLC71A1, LRRIQ4, ACBD3, STX17, TUSC1, SLC7A1, MSTN, SPOCK1, RFPL3, KRIT1, KANSL2, ZNF572, MAP3K20,
THOC2, RTN4, POLI, NRCAM, SEMA3E, WTAP, RBMX, ARHGEF38, FAM114A2, TCEAL4, WBP4, LRP2, CLCC1, PBK, TPM1, RPS23, OIP5, FGA, SPDYE5, ZCRB1, KCNC2, FDXACB1, ZNHIT3, JHY, GTF2H3,
IFNL1, SNCA, TRIM2, ZBTB11, CYSLTR2, ERG, ZMYM1, MTX2, ZNF627, APOBEC3G, RNF111, WWP2, TMEM258, AHCTF1, UGT8, EMP1, CAGE1, ZBTB20, NPNT, PGAM4, KIF15, OMA1, ANKEF1, ZNF765, ERCC6L,
HECTD2, SNX14, GOPC, SNX15, ZNF492, FOXJ3, CA8, ASF1A, SPATA6L, PLAGL2, ZNF587B, LIMS1, FNDC7, PIGA, NDC1, CANT1, RCN2, PRDX6, METTL15, FZD6, KLRC3, DSC1, LRRC58, RAMAC, GPR171,
NBEA, SPHKAP, MSR1, FMR1NB, DCAF13, CBFB, DHRS1, CLYBL, PLPP6, PPIC, VWA8, FHIP1A, SLFN5, MRPL35, METTL9, OGN, EIF2AK2, TRMT13, CIRBP, CLCN4, PLPPR5, CRIPT, PLAG1, TNFAIP8, RFTN2,
PDE6D, ZNF117, CHN1, ITCH, CLEC2D, G2E3, ELK3, TMPRSS11F, SRSF3, HSPB8, ZKSCAN3, TCP11L1, P2RY1, RAD1, GSPT2, PRKAA2, TMEM161B, CELSR3, UTRN, ZNF280B, PTPRC, HLA-A, APOL4, RHPN2, DPH6,
VDAC2, NAALAD2, UBE2F, SMIM3, NUDT10, PHF20L1, OLIG1, ATRN, ARPC5, GTF2H5, TRIM37, HPSE, JADE1, SMIM10, B3GALT2, GPR65, FBXO28, RPS6KA5, HEY1, OCLN, CAPN2, HDIP1, OR4C11, TRIM9, SEC22B,
SBNO1, SLAIN1, ZNF814, ATP11A, SYNJ2BP, MAB21L3, PTPRR, SDHB, ADAMTS2, PREPL, ANGPTL7, TSN, ABCC4, SGPP1, LRRN3, PTPRE, CCDC90B, ALG10B, FSIP1, PDE8B, UBP1, ME1, DCLK1, MRPL1, DUSP19,
STK24, PRPF4, ZNF90, EFCAB5, DPP8, YY2, EXTL2, CARD18, VTA1, EPCIP, CEP97, FRG2, AMFR, PURG, GASK1A, ZDHHC13, FOXN2, UFM1, PLEKHG4B, PHRF1, RTN1, TLR7, GPM6B, SLC9A2, COG7,
TMEM167B, SETD3, ASZ1, SLC15A4, ZNF148, POLR1D, RBM44, SERINC5, STK35, EFEMP1, JUND, EHMT1, SLC25A30, CUL4A, SMG1, AHSA2P, ZC3HAV1L, LRAT, OTUD6B, FRMD6, ATPSCKMT, CSTB
